EPS15
Homo sapiens, Harmonizome dataset Pathway Commons Protein-Protein Interactions

epidermal growth factor receptor pathway substrate 15. This gene encodes a protein that is part of the EGFR pathway. The protein is present at clatherin-coated pits and is involved in receptor-mediated endocytosis of EGF. Notably, this gene is rearranged with the HRX/ALL/MLL gene in acute myelogeneous leukemias. Alternative splicing results in multiple transcript variants encoding distinct isoforms. [provided by RefSeq, May 2009] (NCBI Entrez Gene Database, 2060)

Link: http://www.ncbi.nlm.nih.gov/gene/2060
Set type: interacting protein
Association: protein-protein associations from low-throughput or high-throughput protein-protein interaction data
Measurement: association by data aggregation

Genes (883):
SCAP, VCAM1, RACK1, EGF, TUBB4B, HSPE1, ESYT1, DYNC1H1, DECR1, C1QBP, EIF4H, COPB1, CRKL, ACTB, EIF3D, UBQLN2, CIRBP, SNRNP70, PIK3R3, NDUFV2, TYMS, TMPO, RPL13A, PSMA6, RPS9,
GTPBP4, RPL24, DRG1, PSMA5, HNRNPA3, ATAD3A, USP39, CORO7, PPP2CA, UBC, MYO18A, DNAJB1, TFAP2A, ABL1, VPS35, SHC1, LONP1, XPO5, ST13, MRPL43, SRI, TTLL12, CLIC5, KRT36, LMNB1,
DHX15, MRPS28, HSPA5, KRT18, NECAP1, HSP90AA1, PLEC, SRSF9, CAPNS1, RSU1, ANKRD28, PRPF4, MASP1, EPN1, FDFT1, STOM, MRPL13, CASS4, DNAJC7, MYH10, USP8, NUMBL, PFKL, H3-4, PDCD5,
PRMT1, H2AZ2, RPS18, LARP1, HADHA, BROX, FLOT2, PA2G4, SMARCA5, TIAL1, EIF5, TTC9C, RPS7, KRT2, CCT2, AP2A1, TBC1D15, PPID, SEC22B, SLC6A3, RPS24, RPN1, MYL6, DSN1, NDUFA5,
NUP155, PIK3R1, ARPC4, FAU, IGF2BP1, SLIRP, SLC25A1, LRBA, SSB, DHX30, LSM3, KRT33A, CD2AP, ILF2, NUP205, EDEM3, MCCC2, G6PD, ITSN2, UBASH3A, DARS1, CLIC2, RPS4X, XRCC5, UBQLN1,
PHGDH, NAT10, KRT6A, DLL4, PRMT5, CELF2, ALDH18A1, RNH1, RPS6, HNRNPU, PSMA3, ACTR3, AP1B1, HSD17B10, SUB1, GSTP1, NONO, PUM1, PSMB2, MDM2, DIMT1, MCM7, GTF2B, GLRX3, RABGEF1,
TOP1, ATP5F1B, AFDN, PRPF8, YTHDF2, FEN1, PPIL1, EMG1, STXBP3, HNRNPAB, ERBB2, GP1BB, H2BC12L, YWHAQ, NUCLEOLIN, CBX3, AARS1, GJA1, SYK, SRSF3, GDI2, KRT10, MRTO4, DDX3X, FERMT3,
SRSF6, LDHB, NUP188, SNRPA, VDAC2, TCERG1, USP15, CAND1, TIA1, GNB1, RAB11FIP2, ALDOA, TACC3, PDCD6, RPL4, SEPTIN9, RPL14, RPS10, CPSF6, RTCB, PRKN, AHNAK, RAPGEF1, KRTAP9-3, XPO1,
RPL10, GLUD1, IST1, LYPLA2, ABCE1, QARS, NUP214, DLL1, CBL, ATP5F1A, KRT82, HNRNPA2B1, ITGAV, UBE2NL, HSPD1, RPL3, MAPK1, LARS1, NUDT21, RPS23, PSMC6, TUBB6, SRM, TLN1, FASN,
FLG2, PPP1CC, EFTUD2, G3BP1, CBLB, ALDH1B1, RPL36, PDAP1, UBE2M, LMNA, NEDD4, HNRNPC, ESYT2, ETF1, NUDC, PDHB, SF1, MSN, ILF3, PPP1CA, KRT19, KPNA2, HBG2, AGO1, PPIH,
MCM6, HSPA1B, UTP18, EIF3C, PRKCB, KRT75, DNM1, TGM2, HSF2, CFL1, CAPN1, HNRNPDL, KRT4, ABCF1, EGFR, ARF6, GRB2, CCT8, NACA, RPL13, RAC2, NUP210, AP2S1, EIF5B, PSMB1,
CSNK2B, PABPC4, STRAP, HSPA8, UCK2, STAM2, RPL31, PCM1, KRT16, RFC4, MRPS6, CNBP, THOC2, PSMB3, COPE, SEPTIN7, ARF1, CCT3, VASP, OLA1, DDX6, AIMP2, ACLY, GART, RPL28,
MCM3, GAPDH, SNRPF, TAGLN2, TUBB, HNRNPH3, EPB41, SPC24, AMPH, MBNL1, MDH2, EIF4A3, PSMD3, FUBP3, SNRPE, RAC1, H2BC11, FBL, QKI, REPS1, MTHFD1, PGAM5, MRPS23, RABL6, HSPG2,
RPS16, RBM14, PHF5A, PTBP1, BCR, RTRAF, CHD4, INPPL1, FKBP4, HBE1, RPS3A, PHB1, ACTR2, PCCB, SIPA1, EBNA1BP2, CYCS, HNRNPM, RPL12, PRPS2, IDI1, ARPC3, RPL17, SUPT5H, REPS2,
MRPS34, DAZAP1, MAPK14, ANXA1, SNRPD1, IGF2BP2, H2BC13, SET, AKR7A2, ITSN1, IPO5, MACROH2A1, RPL11, APOBEC3C, RPS21, ELAVL1, NCK1, PUF60, HDAC1, RPS2, YWHAZ, GSTK1, SPART, MACF1, RAB7A,
BOLA2, RPL5, HMGA1, TRAP1, RPS20, HNRNPD, SARS1, ECPAS, CCAR1, UBL5, ANP32B, VDAC1, LCP1, PICALM, CHCHD3, FYN, SOS1, RPL22, NAGPA, RPL35, CSNK1A1, MAP4, NQO1, MPP1, CAD,
KPNB1, PSMD4, RBM4, MCM5, SAR1B, RBM3, IARS1, SNAP23, EIF4G2, VAPA, HMGB1, EPRS1, DDX1, RAE1, MCM4, TPR, MYL4, DLD, GALE, RPL26, PRPF3, STAT5B, EIF3F, RPS14, GANAB,
POLR2C, CCT6A, SNRPD2, KRT32, PAFAH1B3, DDX21, KRT14, THAP11, ATP5PO, PRKDC, WDR36, BYSL, EDC4, TUFM, ADAMTSL4, SLC2A1, RPL29, ACOT13, NAPG, FLNB, DAB2, FCHO2, UBR4, OPTN, STAMBP,
RAP1B, ITGA5, NUF2, H1-10, FLNC, KARS1, ITGA4, SLC25A5, RPLP0, TK1, ACO2, STIP1, GNAI3, NECAP2, TGFB1, JAG2, PARP1, PRPF19, IGF2R, EIF4G1, CLINT1, FSCN1, SSRP1, EIF6, PCBP2,
BIN1, ELF3, PSMD2, VTA1, KRT86, RPL7A, PTPN11, KRT33B, STMN1, HNRNPA1, SYNCRIP, CCT4, UBB, DCAF1, KIDINS220, HSPB1, SEC31A, MYL12B, SEC23B, RPL15, HIP1, NPM1, SOS2, RCC1, DNMT1,
FUS, CNOT1, SEC61B, RPL23A, CDC40, RPL21, NHP2, XRCC6, RAB11B, NAPA, STX4, SFPQ, GAR1, UBE2E1, H2AC1, LGALS1, KANK2, SNU13, EEF1D, CORO1C, SCRIB, DBN1, ASNS, DDX47, ILK,
KNL1, SH3KBP1, TNPO1, KRT31, PELP1, CAP1, LASP1, PSMD12, HSF1, ATXN2L, ARCN1, RPL30, PSMD11, SNRNP200, EIF3K, SMARCA4, ANXA2, RAN, CLTB, NAA15, BLVRB, RPL8, NOP58, ANKRD17, KRT8,
RBM12, KRT1, RPL10A, EEF1B2, EPN2, ENO1, JAG1, RCC2, HK2, SART3, UPF1, YWHAG, CORO1B, RAB5C, YWHAH, PYCR1, CTNNB1, PNP, CTNND1, NTPCR, UBE2D3, KRT5, KRT79, GOLGA7, BAG2,
PSMB5, VIM, SNX3, YWHAB, MARS1, ARL2, NDUFA9, DDX5, BUB3, VSIG8, TRAPPC3, PGK1, KRT17, BZW2, RPS11, AGFG1, NSUN2, SLC3A2, EIF4E, GSTO1, TFAM, HNRNPK, EEF1E1, PABPC1, CD4,
CLNS1A, MEA1, AP2B1, SMAP2, PSMB6, KRT73, PIK3R2, NDUFA2, COPA, TRAF2, RAB35, ARHGEF1, IQGAP1, PRDX6, YES1, CAPRIN1, PCBP1, PSMG2, PRRC2C, IGHG1, HSPA1L, PFKP, SNRPA1, CSNK1A1L, MDN1,
NOP56, HNRNPF, DDX42, KIF2C, SEC24C, UBE2N, PSME3, TKT, AGFG2, RPL6, MAP4K5, TPM2, SND1, RPS13, ERLIN1, YBX1, DENND1A, PDLIM5, STAM, EEF2, U2AF1, MYH9, PPIA, H4C6, TARDBP,
SDCBP, IMMT, TARS1, RPL7, KRT35, ATP5F1C, H1-5, KRT34, MAPRE1, ACP1, ASAP3, CAPZB, AKR1C1, FN1, VARS1, ATP6V1B2, KRT38, DDX17, PRDX2, TOMM34, PPA1, PCNA, OCLN, DHX16, SAR1A,
PDCD10, ARF5, SRP9, NCBP1, SEPTIN11, ITGB1, COMT, KRT85, DDX39B, HNRNPH1, PSMG1, VPS26A, AGO2, ZW10, EIF3A, UBASH3B, PPP2R1A, AAK1, H1-4, HGS, RBMX, RPS15A, RPS28, IPO4, RPL32,
ARAP1, HSPA9, PKM, PSMD9, TTBK2, IGF2BP3, CSE1L, EPN3, FUBP1, EIF3L, CLTA, SRP14, VCL, NOTCH1, SRSF1, MEMO1, YWHAE, CHMP2A, RPA2, EMD, BAG6, CDH1, RPL18A, PSMA1, PMF1,
MATR3, RNF11, CACYBP, CLTC, UBE2D2, ACTC1, PCMT1, POLR1C, DDX18, MRPL19, SNAP29, IMPDH2, CLIC1, OGT, RPS15, RPL23, KRT83, RAD23A, CDH3, RPLP2, GCN1, TPM3, EIF3B, PAFAH1B2, TCP1,
CPSF7, EPS15L1, RPS25, AP2M1, HBA2, PSMA2, NDUFS1, HNRNPL, NDC80, NUMB, RPS26, UBAP2L, PRKCSH, EIF3I, CCT5, PRDX1, RUVBL2, LRRC59, UBE2L3, EIF3E, CRK, CDK1, UBE2D1, PES1, DIAPH1,
RPL38, CAPZA1, MCM2, TOP2A, RSL1D1, FLOT1, AP2A2, STON2, RPL18, PRDX3, CPNE1, LSM12, GMPS, HSP90AB1, MOB4, RAVER1, SMCHD1, HNRNPR, SNRPB, ZYX, HNRNPA0, SCAMP1, UBE2H, CNN2, RPS19,
CCT7, ATP5ME, NUP93, RPSA, ACTBL2, LAPTM5, PIN1, ACTN4, RAP2B, KRT37, RPS27, RPL19, LRPPRC, PSMD13, FARSB, SPTBN1, PTPN23, U2AF2, SNRPD3, PAICS, PHB2, CHMP4B, RALY, SF3B1, SSBP1,
KIFC3, PDHA1, LDHA, SF3A3, RAB10, KRT9, DNM2, HIP1R, ERLIN2, PDCD6IP, ALYREF, SH3BP4, EIF2S1, PTGES3, RPA1, SYT1, KRT3, RPS8, CKAP5, PYCR2, TRIM28, VCP, RANBP1, ACACA, EPHA2,
KHSRP, SNAP91, EIF4A1, NDUFS3, MTREX, PI4KA, CSNK2A1, HMGB2, RPL27A, SDHA, DDOST, NARS1, BMP2K, YARS1, VPS28, ACAT1, SDHB, HP1BP3, MSI2, ABL2, RARS1, SYNJ1, RPS3, EIF2S3, FLNA,
HNRNPH2, HBG1, PDIA6, SEPTIN2, RPS5, TALDO1, RBBP4, TFRC
